miR-92a-3p/92b-3p/310-3p/311-3p/312-3p/313-3p
Drosophila melanogaster, TargetScan Fly 7.2

Method: predicted from conserved seed matches in 3' UTRs; 8mer sites are usually the strongest, then 7mer-m8 and 7mer-A1

Predicted targets whose best site is 7mer-a1 (259):
14-3-3zeta acj6 Agpat3 aop AP-1sigma app ari-2 arm Arp2 Arp3 Atg13 Atg4a aus Axn B4 babo BBIP1 bchs beta'COP bol bora brat Ca-Ma2d cac Caf1-180
Camta caup CCKLR-17D1 ced-6 CG10384 CG10570 CG10874 CG11030 CG11247 CG11267 CG12025 CG12316 CG12605 CG12744 CG12768 CG13220 CG13300 CG13625 CG13698 CG13928 CG13995 CG14292 CG14380 CG14505 CG14882
CG15740 CG18178 CG18480 CG2225 CG2278 CG30080 CG31191 CG31342 CG31522 CG31523 CG31808 CG31869 CG32085 CG32276 CG32369 CG32651 CG33331 CG33521 CG34167 CG34234 CG34347 CG34375 CG34376 CG3558 CG3713
CG3719 CG4022 CG4133 CG42260 CG4239 CG42502 CG43816 CG44422 CG45086 CG45092 CG4612 CG46280 CG4911 CG5890 CG5938 CG6005 CG6118 CG6168 CG6454 CG6686 CG7606 CG7656 CG7720 CG7781 CG7903
CG8079 CG8475 CG8814 CG9095 CG9175 CG9932 ChAT chk cic Cip4 ck Clc Con CPT2 csw CtsK1 dah dao DIP-delta disco-r Dora Dpp10 dpr15 drn drpr
dsd Eaf egl Etf-QO eyg faf Fbl6 Frl Fur2 Gbs-70E GckIII Ge-1 glec grh Hil hiw Hs3st-A hts hzg inaE Iris jef jim jub l(3)73Ah
LIMK1 Liprin-alpha loaf lov lqf lqfR m mAChR-A mamo Megf8 mi mip130 Mob4 Mrtf msn mspo mura Naa30A NaCP60E Ncoa6 Nep4 Neto Nmdar2 nmo Nna1
Nop60B norpA oc onecut Optix orb Osi13 Osi18 OtopLc Paip2 Pak3 Patj Pde6 Pgant35A PH4alphaEFB pod1 Pos Pp2B-14D Ppa Prm pros Prosap psq RASSF8 Rdl
Reph Reps RhoGEF64C rib Rich rin RluA-1 Sap30 Scr scyl Sdc Sec24CD sff Sfp77F sgg sgl shi SIFaR SK slmb slpr Smox Snp Snrk Spn
spn-E sqd srp ssp6 step Su(Tpl) Syngr Syx17 Taf4 Tao Tbc1d15-17 Tdc2 Teh1 Teh3 Ten-m TM9SF4 TP53INP Tpst trc Tsp42Ea Tsp86D Twdlalpha Ubc6 UbcE2H unc-13
Usp15-31 Vha55 Vlet vri wcy wmd WRNexo Ypel ytr

Predicted targets whose best site is 7mer-m8 (173):
Gfat2, Lmx1a, dx, nmdyn-D7, uzip, CG46244, Cpr, CG14441, eag, sel, Klp68D, Vps24, jp, Top1, Adf1, Myo10A, Rbp6, CG1136, how, dysf, CrebA, Eip93F, CG4230, TBC1D23, H15,
Sirt2, fus, Ac13E, CG8642, nub, CG34377, mmy, Las, Shark, Glut4EF, pns, hebe, CG11617, Fim, alt, neo, l(3)neo38, GlyT, Mpc1, CG2865, Rgk3, cm, CG3408, cpo, Ire1,
Dp1, Nak, Rbfox1, CG10311, Snx21, fz3, CG32767, kay, CG17271, CG42458, CG32195, CG34342, CG44434, ich, Lar, MRP, CG12017, RunxA, CG13933, Inx3, Kr, Eip63E, CG31140, Papss, CG13287,
bbg, kairos, CG14459, comm2, CG7990, eIF4EHP, CG31157, fwe, mirr, Sara, LRR, FBXO11, by, CG4678, flz, witty, CG13744, Sox21b, cno, tgo, ttk, wkd, AdamTS-A, CG30083, raw,
CG16711, Pgant5, CG3376, tok, lap, Ras85D, CG10969, shep, dikar, CG34007, tey, rt, pre-mod(mdg4)-N, nab, Ca-alpha1T, Gmap, regucalcin, spg, CG13117, grn, CG33543, Nadk1a, Pi3K21B, CG5742, nAChRalpha5,
CG6527, pnt, Spec2, CG4577, Pka-C1, AstA, CG8321, alka, CG3842, EndoB, Sox100B, CG33169, Golgin245, CG11178, Lap1, pre-mod(mdg4)-O, Arr1, Tbc1d8-9, drm, Pcl, Ced-12, Adar, CG8314, CG3534, CG7634,
tnc, CARPA, CG33307, Prestin, CG32119, Sik3, Rab23, toe, Eip74EF, CG9757, ovo, Nek2, dac, CG8128, Hr39, Vha44, tbc, CG33655, ct, EcR, f, CG4374, Cdep

Predicted targets whose best site is 8mer (144):
ab, alpha-Man-IIb, AMPdeam, anchor, AP-2alpha, Art2, Blimp-1, botv, bru3, Cad89D, CCHa2-R, Cds, CG10338, CG10713, CG11085, CG11380, CG11656, CG11807, CG12024, CG13227, CG13398, CG13606, CG13631, CG13653, CG13893,
CG14042, CG14118, CG14186, CG14395, CG14408, CG14442, CG14646, CG15465, CG15549, CG16779, CG18622, CG31122, CG31224, CG31637, CG31687, CG31688, CG34198, CG34221, CG34354, CG42324, CG4297, CG4360, CG43689, CG43739, CG43844,
CG43901, CG45263, CG46309, CG46321, CG4733, CG5026, CG5466, CG5921, CG6290, CG6565, CG8303, CG8323, CG8360, CG8369, CG9896, chinmo, Cpr50Ca, crol, CycG, Cyp6a18, Dap160, dati, Der-2, Dll, Dop1R2,
dos, dpr20, Dysb, elav, EMC2A, EMC2B, en, erm, Ero1L, esn, Evi5, flfl, fln, Fur1, Gnpat, haf, HDAC4, hep, Hip14, Hipk, Hnf4, homer, HPS4, hwt, IFT43,
imd, Kah, Kap3, Khc-73, kibra, Klp64D, kn, Kul, Mef2, mei-P26, mnb, Mpi, Mrp5, mub, mwh, Nrx-1, orb2, Osi9, pad, pan, Pgant7, Pgant9, plum, ps, Ptp10D,
Ric, rsh, sage, salm, Sec3, sens-2, sha, shakB, SiaT, sm, Snapin, SP555, stx, tor, trv, Tsp3A, Tusp, Usp2, Vinc
